# TACR3

Organism: Homo sapiens
Source: miEAA, miRTarBase mature

microRNAs (48):
hsa-miR-1252-3p, hsa-miR-1277-5p, hsa-miR-1283, hsa-miR-130b-5p, hsa-miR-190a-3p, hsa-miR-1914-3p, hsa-miR-297, hsa-miR-30a-3p, hsa-miR-30d-3p, hsa-miR-30e-3p, hsa-miR-3125, hsa-miR-3149, hsa-miR-3175, hsa-miR-3184-5p, hsa-miR-335-3p, hsa-miR-335-5p, hsa-miR-3662, hsa-miR-3916, hsa-miR-3924, hsa-miR-3925-5p, hsa-miR-423-5p, hsa-miR-4276, hsa-miR-4528, hsa-miR-4698, hsa-miR-4711-3p,
hsa-miR-4728-5p, hsa-miR-4753-3p, hsa-miR-5007-3p, hsa-miR-5011-5p, hsa-miR-511-3p, hsa-miR-5190, hsa-miR-5194, hsa-miR-526b-5p, hsa-miR-567, hsa-miR-570-3p, hsa-miR-574-5p, hsa-miR-578, hsa-miR-593-3p, hsa-miR-6731-5p, hsa-miR-6734-5p, hsa-miR-6738-5p, hsa-miR-675-3p, hsa-miR-6818-3p, hsa-miR-6844, hsa-miR-6859-5p, hsa-miR-6867-5p, hsa-miR-6895-3p, hsa-miR-8085
